GO term: esophagus smooth muscle contraction
Species: Sus scrofa
Database: Gene Ontology annotations
Description: A process in which force is generated within smooth muscle tissue, resulting in a change in muscle geometry. This process occurs in the esophagus. Force generation involves a chemo-mechanical energy conversion step that is carried out by the actin/myosin complex activity, which generates force through ATP hydrolysis. The esophagus is the muscular membranous segment between the pharynx and the stomach in the upper gastrointestinal tract.
Identifier: GO:0014846
Parent terms: is a gastro-intestinal system smooth muscle contraction
Aspect: biological process
Evidence codes: IEA electronic annotation

Genes annotated directly (2):
- SULF1 (sulfatase 1): involved in, IEA
- SULF2 (sulfatase 2): involved in, IEA
